morphogenesis of a branching structure (GO:0001763)
Homo sapiens, miEAA, GO Annotations indirect mature

microRNAs (42):
- hsa-miR-1-3p
- hsa-miR-10a-5p
- hsa-miR-1182
- hsa-miR-1207-5p
- hsa-miR-122-5p
- hsa-miR-1234-3p
- hsa-miR-124-3p
- hsa-miR-1267
- hsa-miR-1304-3p
- hsa-miR-181a-5p
- hsa-miR-181c-5p
- hsa-miR-18a-3p
- hsa-miR-21-5p
- hsa-miR-2467-3p
- hsa-miR-3135b
- hsa-miR-34c-5p
- hsa-miR-3652
- hsa-miR-3664-5p
- hsa-miR-367-5p
- hsa-miR-3714
- hsa-miR-3910
- hsa-miR-3944-5p
- hsa-miR-4423-5p
- hsa-miR-4430
- hsa-miR-4477b
- hsa-miR-4639-3p
- hsa-miR-4721
- hsa-miR-4746-3p
- hsa-miR-4763-3p
- hsa-miR-492
- hsa-miR-504-3p
- hsa-miR-506-3p
- hsa-miR-5088-5p
- hsa-miR-6501-5p
- hsa-miR-6735-3p
- hsa-miR-6794-3p
- hsa-miR-6808-5p
- hsa-miR-6893-5p
- hsa-miR-7107-5p
- hsa-miR-744-3p
- hsa-miR-7856-5p
- hsa-miR-940
